Limnanthes douglasii: curated Gene Ontology annotations
Source: UniProt-GOA
Evidence codes: IDA direct assay

oxidoreductase activity, acting on paired donors, with oxidation of a pair of donors resulting in the reduction of molecular oxygen to two molecules of water (molecular function, GO:0016717)
- Q9FV68 (Icosanoyl-CoA 5-desaturase): enables, IDA PMID:10982439

fatty acid biosynthetic process (biological process, GO:0006633)
- Q9FV68: involved in, IDA PMID:10982439
